# MP_ABNORMAL_SKELETAL_MUSCLE_MORPHOLOGY

Organism: Mus musculus
Source: MSigDB 2026.2.Mm, Mammalian Phenotype Ontology

any structural anomaly of any of the striated muscle fibers connected at either or both extremities with the bony framework of the body

Members (505):
2310065F04Rik, 4933434E20Rik, 5430431A17Rik, Acacb, Acads, Acadvl, Acta1, Actmap, Actn3, Actn4, Acvr1, Adam12, Adam19, Adamts10, Adamts17, Adck2, Adcyap1, Adgb, Adipoq, Adra1b, Afg3l2, Agl, Agrn, Agtpbp1, Agtr2,
Als2, Ank1, Ankrd2, Ano5, Apobec2, App, Ar, Arhgap26, Ark2n, Arl16, Arsb, Asah1, Asnsd1, Atp1a1, Atp2a1, Atp7a, B4gat1, B9d2, Bace1, Bag3, Barx2, Bcl2, Bmal1, Bub1b, C1qtnf9,
Cacna1s, Cacna2d2, Cacnb1, Camkmt, Canx, Capn3, Capn6, Casq1, Cav1, Cav2, Cav3, Cbx6, Ccl2, Ccr5, Cd163, Cd36, Cdk5rap1, Cdkal1, Cdkn1c, Ceacam2, Cebpb, Cfap276, Cfap57, Cfl2, Chat,
Chchd10, Chd4, Chkb, Chrne, Chrng, Chst14, Chtop, Cisd2, Cisd3, Ckm, Clcc1, Clcn1, Clip3, Clnk, Clp1, Cmya5, Col12a1, Col13a1, Col25a1, Col6a1, Col6a3, Comp, Coq8a, Coq9, Cox14,
Cox7a2l, Creb3, Cryab, Csf1, Csrp3, Cth, Cthrc1, Dag1, Des, Dguok, Dhtkd1, Dll1, Dll3, Dlx2, Dlx5, Dmd, Dmpk, Dnajb4, Dnajc5, Dnase2a, Dnm2, Dock1, Dpp9, Dst, Dusp1,
Dusp6, Dysf, Ecel1, Ecsit, Edn1, Ednra, Ednrb, Eef1a2, Efemp1, Efemp2, Egln2, Egr3, Eif2ak4, Eif3f, Elmo2, Elp1, Emd, Ep300, Epg5, Erbb2, Ercc1, Esr1, Etv1, Eya1, Fam161b,
Fam227b, Fat3, Fbn1, Fbn2, Fbxl3, Fgf10, Fgf6, Fgfr2, Fgfrl1, Fhl1, Fkrp, Flnc, Flt3, Fnip1, Foxh1, Foxj3, Foxn1, Frem1, Frem2, Fst, Fuz, Fzd4, Gaa, Gab1, Gars1,
Gas7, Gata4, Gbe1, Gdnf, Gfra1, Ghitm, Gjd4, Gmppa, Gsc, Gt(ROSA)26Sor, Gtf2ird1, Gyg1, Gys1, H13, H6pd, Hacd1, Hadha, Hadhb, Hat1, Hba-a1, Hif1an, Hlx, Hmbs, Hnrnpa1, Hottip,
Hoxa2, Hoxa3, Hoxb1, Hoxb2, Hoxb4, Hoxc10, Hoxc13, Hprt1, Hrc, Hrh1, Hspb8, Hspd1, Hspg2, Ifng, Ifrd1, Igfbp3, Ighmbp2, Il6, Ilf3, Inhba, Inhbb, Inpp5k, Ins2, Insr, Irs2,
Itga7, Itgb1, Itprid2, Jam3, Jph1, Kbtbd13, Kif16b, Kif21a, Kif7, Kl, Klhl31, Klhl40, Klhl41, Ky, Lama2, Lamc1, Large1, Lbx1, Ldb3, Lep, Lfng, Limch1, Lipe, Lmna, Lmnb1,
Lmo7, Lmod3, Lncpint, Lox, Lpl, Lrig3, Lrp1, Lrrc8a, Ltn1, Magel2, Maml1, Map4, Mapt, Matr3, Mb, Mbnl1, Mbnl2, Mbnl3, Mcoln1, Mdga2, Meg3, Meox2, Met, Micu1, Mir92b,
Mmp14, Mmp9, Mnx1, Morc2a, Mpv17, Mrln, Mrps34, Mss51, Mstn, mt-Rnr2, Mterf2, Mtm1, Mtor, Musk, Mustn1, Mybpc1, Mybpc2, Mybphl, Myc, Mycbp2, Myf5, Myf6, Myh1, Myh10, Myh3,
Myh4, Mylpf, Mymx, Myod1, Myof, Myog, Myoz1, Myoz2, Myt1, Naca, Ncoa3, Ndnf, Ndrg1, Neb, Nedd4, Neu2, Neurl2, Nf1, Nfatc3, Ngfr, Nhlrc1, Ninj2, Nmnat2, Nos1, Notch3,
Npat, Npl, Nr1d1, Nrg1, Nsun2, Ntf3, Ntrk1, Nuggc, Nxnl2, Obscn, Orai1, Ostn, Otx2, P3h1, Pabpn1, Pacsin3, Pak1ip1, Parl, Pax3, Pax7, Pax9, Pbx1, Pbx4, Pcsk1, Pdgfra,
Pdzk1, Pfkm, Phka1, Pik3ca, Pik3r1, Pitx2, Pla2g4a, Pla2g6, Plaa, Plaat1, Plaat3, Plec, Plin1, Plin5, Plpp7, Pls3, Pnpla7, Polg, Pomgnt1, Ppa1, Ppara, Ppard, Ppargc1a, Ppargc1b, Ppp1r3a,
Ppp1r3c, Ppp3ca, Ppp3cb, Prkaa2, Prkab2, Prkag2, Prkag3, Prmt7, Prrc2b, Psph, Ptpn11, Pus1, Pygm, Qars1, R3hdml, Rb1, Rer1, Ret, Rnd3, Robo4, Rps6ka3, Rps6kb1, Rrm2b, Runx3, Ryr1,
Sacs, Samd1, Samd4, Scn3b, Scn4a, Scn8a, Scyl1, Scyl3, Sec61a1, Selenon, Serac1, Serp1, Serpine1, Sgca, Sgcb, Sgcd, Sgcg, Sh3pxd2a, Shc1, Six1, Ski, Slc18a3, Slc27a1, Slc2a4, Slc4a4,
Slc6a6, Slc6a8, Slc8a3, Slit3, Smn1, Smtnl1, Snap25, Socs2, Sod2, Sox15, Sox7, Srpk3, Sspn, Ssr2, Ssu2, Stac3, Stim1, Stub1, Sult1a1, Syne1, Syngr1, Synm, Sypl2, Syt1, Syt7,
Taar8b, Tardbp, Tars3, Tbc1d7, Tbx1, Tbx15, Tcaf2, Tcap, Tcf15, Tgfa, Tgfb1, Tln2, Tmem106b, Tmem182, Tmem184b, Tmem263, Tnnt1, Tnnt3, Traf2, Trappc9, Trdn, Trim32, Trim55, Trim63, Trim72,
Trio, Trp53, Ttn, Ttpa, Tulp4, Twist2, Ubr1, Uchl3, Ucp3, Usp19, Vamp4, Vapb, Vcp, Vdac3, Vegfa, Vgll2, Vnn3, Vps54, Wasf1, Wdr35, Wfikkn1, Wfikkn2, Wt1, Xdh, Xk,
Xpnpep1, Zbed6, Zfp106, Zfpm2, Zmynd11

Exact source: MP:0000759
